Gene list: SCH
Species: Homo sapiens
Database: Harmonizome dataset Sanger Dependency Map Cancer Cell Line Proteomics
Link: https://cellmodelpassports.sanger.ac.uk/passports/SIDM00383
Set type: cell line
Association: gene-cell line associations by differential expression of genes across cell lines
Measurement: protein expression by mass spectrometry

Higher abundance (98):
- RBM34 (RNA binding motif protein 34)
- SUPT5H (SPT5 homolog, DSIF elongation factor subunit)
- ENPEP (glutamyl aminopeptidase)
- PRSS8 (serine protease 8)
- BRINP1 (BMP/retinoic acid inducible neural specific 1)
- CAMK2G (calcium/calmodulin dependent protein kinase II gamma)
- MAN2B1 (mannosidase alpha class 2B member 1)
- ACOX1 (acyl-CoA oxidase 1)
- SLC29A1 (solute carrier family 29 member 1 (Augustine blood group))
- NID1 (nidogen 1)
- TTC4 (tetratricopeptide repeat domain 4)
- DCAF16 (DDB1 and CUL4 associated factor 16)
- LIN28B (lin-28 RNA binding posttranscriptional regulator B)
- LAMA1 (laminin subunit alpha 1)
- PCK2 (phosphoenolpyruvate carboxykinase 2, mitochondrial)
- SNAP23 (synaptosome associated protein 23)
- CPVL (carboxypeptidase vitellogenic like)
- CCDC126 (coiled-coil domain containing 126)
- C1QTNF6 (C1q and TNF related 6)
- ATP1B3 (ATPase Na+/K+ transporting subunit beta 3)
- IQGAP1 (IQ motif containing GTPase activating protein 1)
- BCAT2 (branched chain amino acid transaminase 2)
- GCSH (glycine cleavage system protein H)
- DPP7 (dipeptidyl peptidase 7)
- CD55 (CD55 molecule (Cromer blood group))
- DSC2 (desmocollin 2)
- ARL15 (ARF like GTPase 15)
- OSBPL9 (oxysterol binding protein like 9)
- AAK1 (AP2 associated kinase 1)
- SNX6 (sorting nexin 6)
- SPEN (spen family transcriptional repressor)
- ARHGEF1 (Rho guanine nucleotide exchange factor 1)
- SNX24 (sorting nexin 24)
- TBCE (tubulin folding cofactor E)
- SLC27A3 (solute carrier family 27 member 3)
- THEM4 (thioesterase superfamily member 4)
- SARS2 (seryl-tRNA synthetase 2, mitochondrial)
- CTSV (cathepsin V)
- VWA5A (von Willebrand factor A domain containing 5A)
- MCEE (methylmalonyl-CoA epimerase)
- ADAMTSL4 (ADAMTS like 4)
- EZR (ezrin)
- BSG (basigin (Ok blood group))
- HACL1 (2-hydroxyacyl-CoA lyase 1)
- AIFM2 (AIF family member 2, ferroptosis suppressor)
- TGFBR3 (transforming growth factor beta receptor 3)
- CYB5R1 (cytochrome b5 reductase 1)
- MOV10 (Mov10 RNA helicase)
- PDCD6 (programmed cell death 6)
- RP2 (RP2 activator of ARL3 GTPase)
- RPS4Y1 (ribosomal protein S4 Y-linked 1)
- GLDC (glycine decarboxylase)
- TRIM33 (tripartite motif containing 33)
- SPINT1 (serine peptidase inhibitor, Kunitz type 1)
- ERCC4 (ERCC excision repair 4, endonuclease catalytic subunit)
- WSCD1 (WSC domain sialate O sulfotransferase 1)
- UGP2 (UDP-glucose pyrophosphorylase 2)
- PARD6B (par-6 family cell polarity regulator beta)
- P2RX4 (purinergic receptor P2X 4)
- LAMC1 (laminin subunit gamma 1)
- MEPCE (methylphosphate capping enzyme)
- SLC44A2 (solute carrier family 44 member 2 (CTL2 blood group))
- ALAD (aminolevulinate dehydratase)
- SIL1 (SIL1 nucleotide exchange factor)
- RAB5A (RAB5A, member RAS oncogene family)
- NHLRC3 (NHL repeat containing 3)
- KIF21A (kinesin family member 21A)
- SNX27 (sorting nexin 27)
- PEX13 (peroxisomal biogenesis factor 13)
- GYS1 (glycogen synthase 1)
- MID1 (midline 1)
- LOC101929615
- CNPY2 (canopy FGF signaling regulator 2)
- GM2A (ganglioside GM2 activator)
- M6PR (mannose-6-phosphate receptor, cation dependent)
- CASC3 (CASC3 exon junction complex subunit)
- FN3KRP (fructosamine 3 kinase related protein)
- QSOX1 (quiescin sulfhydryl oxidase 1)
- QSER1 (glutamine and serine rich 1)
- HMOX1 (heme oxygenase 1)
- CGN (cingulin)
- SNX2 (sorting nexin 2)
- PSPC1 (paraspeckle component 1)
- TENM3 (teneurin transmembrane protein 3)
- TOE1 (target of EGR1, exonuclease)
- STAM2 (signal transducing adaptor molecule 2)
- BRCC3 (BRCA1/BRCA2-containing complex subunit 3)
- MOGS (mannosyl-oligosaccharide glucosidase)
- TMPPE (transmembrane protein with metallophosphoesterase domain)
- PDIA5 (protein disulfide isomerase family A member 5)
- CCDC6 (coiled-coil domain containing 6)
- LAMB1 (laminin subunit beta 1)
- RBMXL1 (RBMX like 1)
- CNNM4 (cyclin and CBS domain divalent metal cation transport mediator 4)
- SLC16A1 (solute carrier family 16 member 1)
- CCDC90B (coiled-coil domain containing 90B)
- TJP1 (tight junction protein 1)
- SLC5A6 (solute carrier family 5 member 6)

Lower abundance (99):
- ABCC1 (ATP binding cassette subfamily C member 1 (ABCC1 blood group))
- ACSS1 (acyl-CoA synthetase short chain family member 1)
- ACTL9 (actin like 9)
- ALDH1B1 (aldehyde dehydrogenase 1 family member B1)
- APOO (apolipoprotein O)
- ARRDC1 (arrestin domain containing 1)
- ATRX (ATRX chromatin remodeler)
- BAD (BCL2 associated agonist of cell death)
- BLM (BLM RecQ like helicase)
- BPTF (bromodomain PHD finger transcription factor)
- BUD31 (BUD31 spliceosome associated protein)
- C19orf53 (chromosome 19 open reading frame 53)
- CASK (calcium/calmodulin dependent serine protein kinase)
- CBX8 (chromobox 8)
- CCDC25 (coiled-coil domain containing 25)
- CREB1 (cAMP responsive element binding protein 1)
- DBNL (drebrin like)
- DECR1 (2,4-dienoyl-CoA reductase 1)
- DNAAF5 (dynein axonemal assembly factor 5)
- DNAH11 (dynein axonemal heavy chain 11)
- DNAJB6 (DnaJ heat shock protein family (Hsp40) member B6)
- DNAJC16 (DnaJ heat shock protein family (Hsp40) member C16)
- DTYMK (deoxythymidylate kinase)
- EARS2 (glutamyl-tRNA synthetase 2, mitochondrial)
- ECH1 (enoyl-CoA hydratase 1)
- EHMT1 (euchromatic histone lysine methyltransferase 1)
- EIF4ENIF1 (eukaryotic translation initiation factor 4E nuclear import factor 1)
- EML1 (EMAP like 1)
- EXOSC6 (exosome component 6)
- EXOSC8 (exosome component 8)
- FKBP1A (FKBP prolyl isomerase 1A)
- FRA1D (fragile site, aphidicolin type, common, fra(1)(p22))
- FTL (ferritin light chain)
- G3BP2 (G3BP stress granule assembly factor 2)
- GIPC2 (GIPC PDZ domain containing family member 2)
- HOOK3 (hook microtubule tethering protein 3)
- IDH3G (isocitrate dehydrogenase (NAD(+)) 3 non-catalytic subunit gamma)
- JMJD7 (jumonji domain containing 7)
- KMT2A (lysine methyltransferase 2A)
- LAMB3 (laminin subunit beta 3)
- LDLR (low density lipoprotein receptor)
- LOC105376559
- MAD1L1 (mitotic arrest deficient 1 like 1)
- MAPK13 (mitogen-activated protein kinase 13)
- MBLAC2 (metallo-beta-lactamase domain containing 2)
- MGAT5 (alpha-1,6-mannosylglycoprotein 6-beta-N-acetylglucosaminyltransferase)
- MKI67 (marker of proliferation Ki-67)
- MSL3B (MSL complex subunit 3B)
- MSN (moesin)
- MTDH (metadherin)
- MTFR1L (mitochondrial fission regulator 1 like)
- MTG2 (mitochondrial ribosome associated GTPase 2)
- MUC16 (mucin 16, cell surface associated)
- MYO1B (myosin IB)
- NAV1 (neuron navigator 1)
- NDC80 (NDC80 kinetochore complex component)
- NENF (neudesin neurotrophic factor)
- NRF1 (nuclear respiratory factor 1)
- NUF2 (NUF2 component of NDC80 kinetochore complex)
- NUP35 (nucleoporin 35)
- OR8B8 (olfactory receptor family 8 subfamily B member 8)
- ORC1 (origin recognition complex subunit 1)
- PADI2 (peptidyl arginine deiminase 2)
- PAFAH1B1 (platelet activating factor acetylhydrolase 1b regulatory subunit 1)
- PCBP3 (poly(rC) binding protein 3)
- PGK2 (phosphoglycerate kinase 2)
- PHF14 (PHD finger protein 14)
- PKN1 (protein kinase N1)
- PLCG2 (phospholipase C gamma 2)
- PPP1R12BP1 (protein phosphatase 1 regulatory subunit 12B pseudogene 1)
- PPP2CB (protein phosphatase 2 catalytic subunit beta)
- PPP3CA (protein phosphatase 3 catalytic subunit alpha)
- PRDM15 (PR/SET domain 15)
- PREX1 (phosphatidylinositol-3,4,5-trisphosphate dependent Rac exchange factor 1)
- PRTFDC1 (phosphoribosyl transferase domain containing 1)
- PTPN23 (protein tyrosine phosphatase non-receptor type 23)
- RBMX (RNA binding motif protein X-linked)
- RFX5 (regulatory factor X5)
- RIC8A (RIC8 guanine nucleotide exchange factor A)
- RNF214 (ring finger protein 214)
- ROCK2 (Rho associated coiled-coil containing protein kinase 2)
- SIPA1L3 (signal induced proliferation associated 1 like 3)
- SLC38A2 (solute carrier family 38 member 2)
- SNX17 (sorting nexin 17)
- SP100 (SP100 nuclear body protein)
- STIM2 (stromal interaction molecule 2)
- SYNCRIP (synaptotagmin binding cytoplasmic RNA interacting protein)
- TAX1BP1 (Tax1 binding protein 1)
- TBC1D23 (TBC1 domain family member 23)
- THOP1 (thimet oligopeptidase 1)
- TMEM109 (transmembrane protein 109)
- TTR (transthyretin)
- TWSG1 (twisted gastrulation BMP signaling modulator 1)
- UACA (uveal autoantigen with coiled-coil domains and ankyrin repeats)
- UBAP1 (ubiquitin associated protein 1)
- UBE2S (ubiquitin conjugating enzyme E2 S)
- USP29 (ubiquitin specific peptidase 29)
- ZDHHC13 (zDHHC palmitoyltransferase 13)
- ZNF830 (zinc finger protein 830)
